Alpha-Sarcoglycanopathies
Homo sapiens, Harmonizome dataset DisGeNET Gene-Disease Associations

Link: https://www.disgenet.org/browser/0/1/0/C2936332
Set type: disease
Association: gene-disease associations curated from genetic association studies
Measurement: genetic association by data aggregation from genome-wide association and other genetic association studies

Genes (7):
- SGCB (sarcoglycan beta)
- SGCA (sarcoglycan alpha)
- CAPN3 (calpain 3)
- TUBA1A (tubulin alpha 1a)
- DYSF (dysferlin)
- EIF3K (eukaryotic translation initiation factor 3 subunit K)
- FKRP (fukutin related protein)
